ZNF699 (zinc finger protein 699)
Homo sapiens, ChEA3 tissue library, heart

Content: genes co-expressed with the factor in samples of this tissue

Co-expressed genes (300):
ATP10D, RIC1, MFAP3L, ULBP2, HTR2A, FAS, JHY, GLS, CATSPERE, ZNF773, ATP2C1, ARAP2, TBC1D19, SLC9A7, JRKL, MFAP3, CALHM5, SPTY2D1, IFNWP19, KCTD16, ADAM12, HTR7P1, SLFN12, GLIS3, CEP170,
LRP12, ADCY7, POLH, WASHC5, SERAC1, KLHL5, STXBP5, DDAH1, MAP4K5, AC108463.2, FZD6, EDIL3, ANKIB1, FAP, SUMF1, CNST, TNFRSF10D, NIPA1, RP11-686D22.3, ZNF79, GTF2H1, CDH8, TBC1D2B, TCP11L1, TMED7-TICAM2,
SLC39A6, SUSD1, JKAMP, PRUNE2, LTBP2, GLIPR1, HNRNPA1P59, ATL1, CALU, AC013264.1, DEPDC7, RP2, RP11-463D19.2, OXTR, TMEM181, ITGB1, SATB2, COL4A1, MFSD1, GALNT7, ALDH1L2, FSTL1, GNG12, AC090094.1, GRAMD2B,
BCAR3, PIGB, GALNT2, CYP2U1, C8orf48, RP11-686D22.7, AP4E1, KCTD11, HHIPL1, KIAA1549L, LOX, DHX29, SH3RF1, AC006116.27, ENTPD7, TK2, KCTD4, TMEM229B, MCFD2, EHBP1, CTAGE1, RUNX2, PPFIA1, STX2, ARSB,
DDR2, CHM, SCN9A, ITGBL1, EIF2AK3, MICB, METTL6, DTD2, NTF3, GALNT10, PCDHGB5, NANP, ANKRD6, RECK, CALD1, COL8A1, TMEM237, BCL10, PDCD1LG2, ANOS1, TRPA1, MAN2A1, KIRREL3, C22orf23, FKBP14,
PKD2, ITGAV, NIPAL3, RAPH1, MINDY3, FAM171B, ZNF860, AL022067.1, DOCK7, AMMECR1L, XYLB, ULBP1, STX6, P4HA3, LIMA1, ROS1, RP11-632K20.7, CTTNBP2NL, BZW1P2, MYH13, SPATA9, TOR1B, ANXA4, ERV3-1, CHSY3,
RAB11FIP5, TMEM17, VPS41, ZNF578, POFUT1, MFAP5, NDST1, TMEM260, LAMP2, SEC24D, PLA2R1, APBB2, TRPV2, EVA1A, BST1, CLIC4, DRAM1, PAPSS2, L3HYPDH, MYO1D, PIGV, ADAM9, KIF3B, ASPHD1, PCDH10,
CCL26, MDM2, AKT3, UHRF2, TMC3, RND3, CSMD2, RAP1GDS1, SCN2A, ZNF343, ZFP69B, FKTN, TMED3, THBS1, COPB1, ZNF28, CD44, RGS4, SGTB, GBA1, CTD-2331H12.8, TMF1, SHLD2, ANXA5, RGPD8,
ASCC3, TTC8, SPARC, RP11-432B6.3, SNX25, STIMATE, SLC35B3, EDA2R, ATP8B1, FMN2, SERPINB8, EXT2, PLOD2, STARD5, DYNC1LI2, ZDHHC20, TM7SF3, PRKCA, ZCCHC7, TAB3, CDH6, MYO1B, TM4SF20, EXT1, YIPF5,
RASA1, KRTAP2-3, SNX7, ASAP2, RPS18P9, KDELR3, SLC39A11, DPP4, SLC2A10, CFAP157, ATP11B, MAMDC2, HEATR5A, ARB2A, ANO3, LL22NC03-80A10.6, BDNF, FOXC2, PCDHGA4, RAB23, MEGF6, LY96, RPL23AP7, DOCK10, TNFRSF10B,
SHISAL1, HSPA8P4, ZNF565, CCIN, BTBD10, TWF1, ZNF561, IKBIP, PIEZO1, ZNF625-ZNF20, RUNX1, AL109923.1, ZNF558, SERPINE2, INHBA, COL1A2, LMO7, SPRED3, SLC25A43, TES, PGM3, CGREF1, MTCL3, SEPTIN11, XYLT1,
CARS1, CERKL, CNIH3, RXFP1, PXDN, AC093616.4, NOMO1, BTBD19, LOXL2, FAM3C2P, ADAMTSL1, RP11-115L11.1, BLZF1, CTD-2514C3.1, TPST1, TRIM37, RNF6, AKAP10, ITGA5, MYOF, FAM151B, CARM1LP, FGF5, CSGALNACT2, RP11-488L18.4
